Organism: Mus musculus (genes given as human orthologs)
Source: Harmonizome dataset ChEA Transcription Factor Binding Site Profiles
Set type: transcription factor binding site profile
Association: gene-transcription factor binding site profile associations from low-throughput or high-throughput transcription factor functional studies
Measurement: association by data aggregation

Genes (2919):
HOXD1, POLM, PTPRU, CERT1, YY1, ADRB3, FOXD3, DIPK2A, DUS2, GFPT2, TTYH3, FAM219B, NTN1, ASF1A, SCLY, GOLPH3, GNAL, FDX1, LONRF3, NDUFA13, B4GALNT1, GFRA2, DAB1, SLC4A8, SMC4,
TUSC1, PSMB3, FBXO7, FOXE3, LFNG, RPS10, RUNX1, RBMXL2, CDKN2B, NRP2, SHISA4, FGFR4, FNDC10, RPL28, TTBK2, DHPS, LSM2, GABRA4, RNASEH2A, LTB4R, ROR2, TAF1D, VPS29, CHST11, ALX3,
GTF3C4, HEATR3, RHOU, IFT80, DSCR8, BMPR2, CNOT3, GSTCD, E2F8, NPHP3, PCID2, MRS2, ZNF623, SRRM1, ALYREF, TMEM47, EPC2, ATP5F1C, RPN2, KARS1, DNAJC4, TMEM43, C19orf53, RANBP17, RPS17,
HINT1, FBXO27, EID3, LHFPL6, ATP23, KMT5B, CDC73, P2RY1, TMCC2, RASGRF1, TIPARP, EZH2, CABLES2, TIMM23, ATP5PF, TRAF6, TSPYL1, VLDLR, ODR4, RGS7, JUN, NTMT1, SOX1, FSAF1, AMER2,
ASPH, CEBPB, EIF4G3, HOOK3, TULP3, SNRNP35, RASSF5, HMGA2, TPK1, POLG, ADD3, KDM2A, AKAP1, TRHDE, CFAP418, PRKAR2A, MGAT2, CCDC85B, PDCD7, SMTNL2, TACC2, GPR26, KIAA2013, DNALI1, ZNF365,
UVRAG, ATP13A1, TSLIG3C, PROX2, FAM78A, ALOXE3, SMPD3, RAD54L2, PITHD1, SEC24A, DDX18, TMEM131, ANKRD13C, FAM107B, TMOD3, ABCE1, SPATA2L, WEE1, DTX4, SIX5, FCHSD1, BMPER, TCEA1, INHA, NUP43,
SP9, NOTCH1, PTPA, DEPTOR, RELT, SNX9, SEC24C, GTF2A2, KNOP1, ATG3, GTF2IRD2, DGKZ, NUCLEOLIN, UGGT1, ARMC6, PITPNB, SNPH, PCGF2, DDAH1, RANBP2, COMMD3, MOB3C, TESK1, BUB3, KCNJ10,
RNF44, RNF180, ATPAF1, C1QL4, PTTG1IP, TMEM201, SMOC2, CDNF, EVC, HNRNPDL, XTBD1, BCOR, FAR1, SOX12, KCNA6, COG2, HCRTR2, SUV39H2, CARNMT1, TGFB2, LURAP1L, FNDC3B, MYD88, GIGYF2, RPP14,
PRPF6, WDFY3, TRIM26, SGF29, ROR1, RXFP2, IRF2BPL, ARHGEF12, ABHD1, DLX2, ANTXR2, TMEM170A, ZBTB2, CFAP20DC, FUBP1, NDUFA6, ADAM19, LNPEP, CD47, C9orf50, RBBP5, SDK2, KIRREL3, SMAD6, CDT1,
TRIM47, SPECC1, ACOT6, LMTK1, RGS20, FAM162A, BOLA1, MTUS1, OLFM2, PTPRG, ST8SIA5, GP5, IER5L, ANAPC13, FGFR1, YEATS2, WAPL, SH3BP4, EPM2AIP1, SNIP1, CDK5, SLC7A5, CFL1, KCNK15, YTHDF2,
SERP1, CRAT, HTR6, CBLN1, GATA6, NTF4, TM2D3, APPBP2, TONSL, AMD1, GPT2, DIS3L, SMOX, CPNE2, UBTD1, PCDHB13, MEN1, DLST, SEZ6, CASTOR3P, SCARF2, STK25, AP3B1, MB21D2, BAG5,
MCOLN1, TDRD3, HERC3, FITM2, MYO10, CTNNA3, ASTL, NSUN2, LARGE1, CASP9, CAPNS1, PARP1, PCGF6, DSE, GOLT1B, MMADHC, CD83, MAPRE2, PSMC2, NFE2, TMCO4, UCK1, FAF1, ZNF786, CDKN1C,
CSNK2A2, ZBTB44, EIF4A2, EIF2A, NRARP, KCNMB4, SLC24A4, PHLDA3, RASGEF1B, VDAC3, KCNC4, SCYL3, MSX2, PDGFC, CNOT2, CPT1C, FJX1, CRACR2B, RAB1A, ALKBH2, LRRC59, NEO1, ORAI1, STT3B, TLN1,
LHX2, ADRA1D, BLM, MRPL9, WASF3, CHST2, SKA3, WNT11, UCHL5, OVOL1, AGO1, IZUMO4, UBA52, P3H2, SLC9A8, OXCT1, UBE2O, TNFRSF21, BPHL, SETX, PROSER2, TPD52L2, EXOC5, CLK1, SH3GL1,
KPNA4, SNAI3, POU3F1, ZC3H12A, INAVA, ARID5A, BMPR1A, MSC, FASN, SEMA3F, CBFB, TLE3, LUC7L3, RPTOR, ADAMTS8, P3H4, MRPS25, FBXL6, SH3RF1, FRS2, SPIRE2, ALG5, CDH24, RNF24, PPP2R1A,
RIF1, NOP9, GPR135, SLC27A4, SLC35A3, REV3L, ATG4C, ZRANB2, ADAT2, VEGFA, MAGI1, PARK7, MPND, CHRNA4, SPMAP2L, LYRM7, MTFR1, SLC7A6OS, H1-0, CDH16, PRMT2IP, LRPPRC, PMEPA1, RNPEP, SLC19A2,
DOK4, FGF22, PPP3CA, AP5M1, RPS2, HNRNPH1, SLC30A5, CCDC12, ADCK1, SEC14L1, DMRT1, DONSON, EPB41L4A, DYNC2I1, RAX, HIVEP1, PRMT7, HIF1A, PEX3, KIFC3, SLC25A16, CCNC, CDCA7, UBE2D1, VSX1,
MPPE1, CERS1, GAS1, ASCL2, CKLF, BCKDK, SOX4, UST, ABCD3, KDSR, DEPDC1B, JAG1, TCF15, IER5, ARPC5L, ATF7IP, PKP2, OSGEPL1, PCDHGA5, NOL3, EHD3, HSPA4L, KCTD18, TMEM177, CCDC3,
BRINP2, CIPC, RABEPK, CYP2R1, ZNF280D, TPGS2, LRRN2, IL6R, TBC1D1, VDAC2, FAM181B, NR4A2, MTMR9, CYGB, HIGD1A, TTC9C, INSM2, PLEKHH2, BIRC6, VPS16, PCLO, RRS1, DNAJA1, MAP3K9, ESYT3,
MFSD11, CDK6, CLCC1, TMEM50A, PKD1, GOT2, BRCA2, CDKN2A, CEP68, C1orf174, DCAKD, PLAGL1, USP38, CENPP, FAM174A, LIN7C, KCNJ4, REXO2, HOXA10, LRP4, AKR7A2, SUGP1, H2AX, ISCA1, PPP1R8,
PEAK1, GSTO2, EPHB4, SLC25A4, TCF3, PPP1R3C, CNIH4, ZMIZ1, TERF1, MIEF2, ALG1, SECISBP2, PHAF1, PDCD6IP, TMEM62, NXPH1, SLC25A28, VAT1, CDKN2C, ADAM9, FBXO21, CLK3, ABCG2, EDEM3, GULP1,
B3GALNT1, SPOCK2, GABPB1, SUB1, FAM110B, GNPTAB, RIOK2, NAE1, A2M, DPYSL2, ZC3H7A, LASP1, YIPF3, FIBP, PCDHGA4, DNAJC8, DOCK1, TMEM150A, SHC3, TSR1, TERF2IP, PTCH1, IHH, RPS20, ETS1,
ZFP3, C1orf52, KIF26B, NR2E1, LRRC3B, SLC9A2, FZD5, SLC15A1, UBE2T, PPIA, EPHB3, GNPAT, LMLN, MESP2, ALS2, OSBPL11, GDPD5, CKB, CACNB2, MCCC2, HES5, TSNAX, SAP18, HUNK, ITGA5,
NIPSNAP2, XPA, ADA, SLC25A5, ZNF668, UFSP2, UNC5C, POLR2H, PROS1, RFC1, MKRN1, ANAPC7, HS3ST3A1, PCDHB12, IQSEC3, ZNF35, TLX3, ADORA2B, ACOT4, MYPOP, SAMD10, EMC8, DOCK4, RNF122, MAP2K2,
GABARAPL2, OGA, NUP98, RFK, ACSL3, COMMD7, CDKL2, PPP2CA, ATF4, ARHGDIA, MYCBP, IFRD1, EIF3B, CCDC88A, JAG2, EGR1, TMEM121B, SMARCB1, LPCAT4, CHKA, MEF2A, FBXO46, CHERP, SP5, SLC5A5,
PRPH, UTP14A, CHCHD4, NDUFV2, FGF20, PPL, TSEN54, HSF4, SMIM15, GAS6, EXOSC6, F8A1, PCNP, TRIM8, TMEM179, ADAMTS2, GINS3, KCTD21, NR1D1, SIRT7, HMCN1, RBL1, TERF2, CNEP1R1, MPC1,
TM9SF3, UNCX, NOL7, ZPR1, PRP4K, ZNF354C, HOXA11, CSE1L, ANAPC11, MATR3, CPE, GPATCH1, RPAIN, CEP78, PAPOLB, CHD1L, ACAA1, ZNF334, COPS6, GNAS, SH3BP1, NUMA1, USO1, IFITM3, SLC7A6,
MAP3K6, DDX19B, PEX2, COQ9, SBSPON, HSPA9, IGFBP3, MRM1, VPS25, PLOD1, HEXA, NT5C3A, FBXL15, UBAC1, CLNS1A, INTS14, MAP3K1, PCMT1, POLG2, TRIM9, CDKN1B, TMEM41A, RFXAP, NKX6-2, MCHR1,
PPP1R9B, GJC1, KIAA1328, TGDS, JAGN1, ROBO4, SMC5, CMTR1, CDC42SE1, CDC7, CLN8, SPTAN1, FBXL8, CABLES1, PDK2, AGFG1, SMG1, NAA15, PEBP1, B3GNT9, ROCK1, MAP2K3, POGLUT1, THOC5, IGFBPL1,
CLDN4, SLX9, ABCA2, DCK, VMP1, ADAD1, CUL4A, EIF3A, IMPACT, CD68, ZFP36L2, MRI1, KY, DPPA3, PCDHGB1, MAP6D1, RAB5IF, SLC71A2, UBE2K, ATPAF2, CSNK2A1, TMEM86A, LIPE, KDM3A, MAP3K14,
TMEM158, SLC16A14, UBR2, CHST10, CREG2, SLC25A25, NR0B2, BAG1, ATP2A3, FAM3C, ZNF473, ARSB, DPM1, ADO, UBFD1, HYI, POFUT4, FAM149B1, ADRA2C, ANAPC10, IRAK1BP1, CYLD, CATSPERG, CALHM6, TWF1,
NDOR1, IFITM1, CCDC106, TENM4, TOP6BL, COA8, VSTM2A, DIDO1, AFG3L1P, TIMM50, FZD2, RPS6, APBB2, NFASC, WIF1, PSPN, EPB41L5, LIG3, P2RX2, SOX17, SLC25A40, SLC11A2, NCAPD3, SHROOM4, NPY1R,
TSEN15, KIF23, WAS, HS3ST3B1, NDUFC1, SACM1L, KCNB1, RAD23B, RNF182, HIGD2A, CYP27A1, ITGA3, PPHLN1, LPAR3, SESN3, SUZ12, RAF1, FRAT1, SOCS2, AFG3L2, CPNE7, CYP1B1, AATF, TMED8, MMS19,
TSPAN15, CILK1, CFLAR, VAMP3, CTNNA1, ATXN7L1, ALDH7A1, TEAD1, CSTF1, NEBL, CUX1, KEAP1, PDSS2, PLA2G2D, DPAGT1, CCNA2, NCKAP5L, FOXO3, SYT9, COLGALT1, CD55, DUSP3, MXD3, HASPIN, LYSMD2,
TP53I11, DDX19A, TRADD, YARS2, DDX4, FAM13B, MEST, PRKAG2, CLCF1, CCDC69, CXCL14, FOXJ2, CNNM2, RPL13, ETF1, RCAN1, SLC25A1, C16orf46, APBA2, ORC2, NCBP1, SLC1A4, UCK2, FBXL4, PPP2R5E,
GCLC, VPS36, TP53RK, SERBP1, PIKFYVE, PTGES2, HR, GOLM1, MBOAT7, PRKCZ, HAS3, RAB23, CHMP5, MAN1A2, TENT2, HPS6, SVIL, DOLPP1, CYP20A1, PIM1, ABCC5, ANGPTL6, GPCPD1, LMNTD2, BCL11A,
SLC71A1, TLL1, DESI2, ADGRB2, NECTIN1, SGCB, FAM53A, SLC25A10, CEP120, TMBIM1, KCNS2, ZNF438, OSBPL8, HLA-DQB1, TKT, USP53, UNC5B, TNIP2, ZSCAN10, NKD2, MACROH2A2, IFRD2, TBX18, SYF2, PANK4,
UNC13A, YRDC, FN1, DHCR24, DEF8, EARS2, CHPF, CIDEB, PNRC1, RCE1, MAP7, VASH1, KCNA7, RAC1, ZBTB1, ARTN, SRSF1, BMI1, NCK2, SMARCD1, SLC35B4, GMEB2, QSOX2, CCDC40, RGS9BP,
TRPC4AP, NAV2, NOP16, HOXA2, CLCN3, SETD5, TMED10, RCN2, RIPK1, AXIN2, CABP7, WDR6, TSPAN12, CA5A, MTFR1L, PSMD11, AP5B1, FKBP6, RAD9B, LRRK2, TOP1, ARMC7, CELSR3, SPATS2L, DDX20,
MOB2, ZBTB40, COX6A1, SLC25A36, GFER, ZZZ3, TRIB2, AHDC1, HSD17B8, HOMEZ, GPR139, SLC26A4, B4GALT2, PCDHGA11, LRIG1, MERTK, BCL6, PRR3, TBC1D12, CAB39L, NELFE, OSTF1, NEURL1, ARRB2, DHRS1,
GAD2, TMEM17, LSM14A, DLEU7, DFFB, B4GALT1, KDM6A, HMCES, ANTXR1, HSPA1A, RPL7, VEGFC, PREP, DPP6, PRKAB2, MPZL1, SF1, AKAP10, CDKN2AIP, SH3GL2, JOSD1, TRPM7, OSR2, ETV4, RNF6,
HACE1, FEM1B, RXRG, E2F6, ZBTB37, GBA2, CHCHD5, NIPAL2, RUSC2, PABIR1, IBA57, PM20D2, BCAR3, CTBP2, VSTM5, NPAS1, CRIP2, ENKD1, CMTM1, HYPK, PHLDB1, UBE2L3, AHCTF1, EEA1, JUND,
KLF9, FOXO1, CLCN2, PUF60, GGA2, ECE2, TPSG1, CHML, TPBG, SOX9, ABCG1, SLC32A1, DLGAP2, MAP10, PSMA4, NPM3, GLIPR2, ETV3, CBX2, FRAT2, TPI1, PSMA3, GAB1, DAPK3, PHKB,
TMEM80, SPICE1, HEXB, ATOH8, JAK3, ADAM22, RASGRP1, CHAMP1, EEF2, GJA9, RAD18, IGSF21, GORASP2, RIN3, AMMECR1L, ATP5IF1, FAF2, EFR3A, HSF2, FGD6, DUSP4, ENTPD4, HSBP1, ANKRD27, COX11,
COX20, EAPP, KLHDC4, NVL, TPRKB, CCNG2, MOV10L1, KDR, ELOVL6, ARAP1, SIK2, TSG101, TBPL1, AMN, CCT4, OPA1, CBX1, KLF13, RBM12B, PTPN3, FKBP10, FBN2, UTF1, LMX1B, CCHCR1,
NEUROG2, COLGALT2, RBM12, ADRB1, RHBDL1, TBXA2R, AHCYL2, NAA80, CCDC126, FOXC2, DNAAF19, PTF1A, PHTF1, PCDHGA10, LOC102288414, MTF2, DCLK2, S1PR5, SRSF2, RNF207, GDF1, HAND2, SNRPA1, TMEM168, PACSIN1,
CDK5RAP1, BMP8A, FAM204A, NOXO1, SMARCE1, SNED1, C1orf115, ENO3, POU2F1, TOM1, ARF4, ARC, HINT2, ABCB8, CCP110, INO80, GSPT1, DNAJC2, KANK4, ALS2CL, CASKIN2, ZNF205, RFC5, FARSA, IPO9,
BTBD6, RIOX1, PDE4DIP, DSG2, CHFR, CD164, HSPA14, PTBP3, SPOCK1, AP3B2, TTC9, TLE4, GPC3, DCLRE1A, DHX9, PIAS4, ELF1, TDRD6, SSTR4, NLRP10, SOX11, SOX2, NAIF1, ENDOG, CATSPER2,
AP5S1, TERB1, PMAIP1, C2CD2, ARIH1, TRIM39, STAC2, SIRPA, DCAF10, SPR, LBR, SNTA1, APLP2, TADA1, RAP2B, SLC39A3, FICD, XRCC2, SYNM, MSI2, PFN1, SMOC1, ARPC5, TMEM11, FLT3,
NDUFAB1, RBM17, EFTUD2, WRNIP1, ERCC6L2, FOXE1, KCNN1, UBE2G2, NPTX1, NRSN1, SRSF5, STX12, COPG2, ZDHHC17, DYNC2I2, PKP4, MARS1, METTL26, ST6GALNAC2, IL10RB, ATP5F1A, NEFH, SERTAD3, CDC37L1, CCNY,
PIGW, SRD5A1, MLLT1, ERAL1, LETM1, SGSM2, TUBGCP4, CAPN2, PPP2R2C, TRIB1, BCL11B, SLC6A17, ERO1A, E2F5, WDR26, MRFAP1, MRPL49, PROC, PDIA3, HMOX1, C16orf54, NFAT5, LAMA1, CREB1, ZDHHC20,
DIS3, C2CD2L, CLOCK, GDNF, RSRC1, UBE3C, RAMP2, SFRP5, APP, RBKS, WHAMM, RAB8A, KCTD12, GPATCH3, ATG10, MTO1, SLC25A42, FZD8, RANBP1, RABGGTB, ELL3, UGT1A1, C1QBP, CNNM1, AGPAT5,
MED25, SERF2, SPTSSA, ASTN1, USP33, SH3BP5, ATP1B1, ING5, SLC12A4, SARM1, MICU2, AP1G1, OAZ3, DNAJC16, DNM1, STRN, STUB1, CSF1, SH2B3, RASA2, DYNC1I1, PERP, KBTBD7, SLC6A1, ATE1,
CMPK1, CACNA1B, HOMER1, WASL, CORO6, DNAJC5, AMBRA1, CBX3, DCUN1D2, IKZF3, EBF1, MAPT, TOMM40, ABI1, SCT, G0S2, SLC25A12, MIB2, NSMCE3, TAMM41, CDR2, PDXDC1, GRHL3, TM7SF2, MCTP1,
TAX1BP1, MIX23, RUFY1, CREB3L3, LYRM2, NDFIP2, NUDT19, MFN1, SNRPD1, TMPO, SRSF7, MRPS30, DUSP1, KRIT1, PIGP, PIP4P2, JMY, PDPR, NUDC, ARL13B, RNF128, CALM1, EEFSEC, SMIM3, ERLIN1,
ZNF496, INKA2, IGFBP4, MTCH2, VCP, NCOR1, KLRG2, HMGA1, ST3GAL4, KCNA3, XPNPEP1, NDEL1, EVC2, PPP1R12A, ABLIM2, NELFA, RBMS1, SNX13, COQ10B, PGAP4, FKBP4, RASSF10, ATL1, CLIC4, UBE2J1,
RPS19, CHST14, IPO11, TAF12, CHAF1A, RNF115, TRMT6, CIZ1, PHACTR4, ARMC1, PPA1, TPRN, GCFC2, TM2D1, ANKRD46, CTNNAL1, DOCK7, SRPK1, HOXD8, PRKAA2, KCTD8, PLCG1, NTSR2, METTL21A, SPC24,
RCBTB1, TMEM135, OTX1, ANKRD40, SLC38A3, PDXK, MRPS24, ATP6V0B, CA11, EIF4E3, ERI1, MRPS7, CDS2, PCYT2, GLRX, CRTAP, FSD2, TNPO1, RBM22, IKZF1, ADH5, PCDHGB2, POGLUT3, JUP, MYOZ3,
NAXE, NRXN2, ZNHIT2, YIPF4, KLHL31, CDK5R2, CHRNB2, TNNC2, WDR41, RTL5, ALG9, GPRC5C, GNPDA1, ZNF655, ZFAND5, ADGRE5, HERPUD2, MRPL33, PTGER3, CA2, ABHD8, ANKRD13A, NADK, C16orf89, BLOC1S3,
BRD3, ITPR3, FGFBP3, ADM2, METTL5, CYB5B, TUT7, UBE2W, TBC1D9, PPP1R14A, KLF16, CDC16, PTMA, SUSD6, GLUL, TRAPPC6A, DLL4, DSTN, PHAX, SYNGR3, WNT9B, SLC4A2, H2BP2, PARD3, TM9SF2,
FBXO25, TGM2, C19orf67, TLE1, SPSB4, MROH8, SPATA32, NUDT3, ZDHHC14, SLC22A3, ITGAV, DYNC1LI2, PDCD2, NBN, APOM, DNAJC6, HHEX, PDIA5, RABGAP1L, TMEM70, BSG, TMEM145, ATP8B1, SMTNL1, CIAPIN1,
KIF13A, ZCRB1, MIEN1, SLC6A2, ITGB4, UQCRB, VBP1, PCNX1, MLLT11, AAGAB, HMGCR, YME1L1, MIGA1, UQCRH, MINDY2, FRAS1, SLC61A1, ZBTB5, CFAP96, GABRA5, ENDOD1, FAM171B, PCDHGB7, CCDC125, ABTB2,
STAMBPL1, NEFM, BAG2, APOC1, BICD2, TRAPPC3, CNBP, CHCHD6, ARL10, COL4A2, ENPP4, RAD23A, AAAS, RPL10A, DDX59, CAMK2D, POLK, ARHGAP26, TAS1R3, EYA1, PHLDB2, ZKSCAN8, ZFYVE28, HNRNPLL, TRMT2A,
RMDN3, TEX46, TSEN34, BAIAP2, CSNK1A1, COPS5, EPOP, NAA16, ATAD2B, UHRF2, SPAG8, DLD, RNF139, ANKRD54, OLIG2, GNAI2, XPO6, RNASEH2C, CBX4, RPRD1B, PCDHGB6, IDH2, PAX2, YWHAB, LPCAT1,
P4HTM, IARS2, ADPGK, ARIH2, SGSM3, BCAR1, MTX2, KCNN2, ZNF106, SELENOS, ETV6, NDUFB8, STAG1, PCDHGA12, PCYT1A, LSM11, RNASE4, CREB3, SLC20A1, THUMPD1, CHMP1A, MRPL57, DYNC2H1, CIBAR1, KLF5,
JAK1, BCLAF1, INA, RBMX, SKIDA1, PAQR8, BMF, PURB, FAM185A, FOXO6, ERN1, OPA3, DNAAF10, SALL1, SUMF1, NOB1, DCAF13, ELMOD2, ETNK2, CCSER2, BPNT2, PRSS8, GRAMD1A, UBR1, ZNF740,
KATNAL1, NOTCH2, FBXO30, TMEM198, TUBGCP3, MCPH1, NEK7, AMIGO2, PPP6C, FAM120C, SLC6A6, TENT4A, GGA3, GTPBP1, MAU2, CAB39, DBR1, GGH, H3C2, EIF3F, SNU13, TMEM106B, MACROD2, SLC35E3, ZNF398,
KPNA1, RNF151, TUSC2, EXOC2, YKT6, CAVIN3, DEDD, MOB4, KCTD13, NHLRC3, MAPRE3, PDLIM5, HMX2, ANO6, FAIM, CPEB1, GPSM2, ZPBP2, RNF4, USP43, PHF5A, DLL1, TMEM163, PTPRM, TSPAN4,
TCF12, RASL10B, IMP3, SCX, RNF11, TMEM54, BCL2L2, CETN3, ANKLE2, CYREN, ZDHHC1, SYNGR2, RER1, BHLHE22, TTC14, DCTN2, B4GALNT3, MAF1, MRPL40, CAPN7, WTAP, TBC1D16, ING1, NTAN1, POLH,
STYXL1, RPS15A, TRIM33, EVL, IQCE, SLC52A1, TMEM131L, WDHD1, CEP135, MADD, LRRC40, CCNQ, RPL37, PCDHB15, CISD1, RRP1B, SLC25A32, FZD1, ZNF428, STC2, KLHL21, SAP30, SP8, RGL1, GNL1,
AURKA, VTN, SHE, PI4K2B, PRPF38B, MEGF9, PRDM4, ZFHX3, EFNB2, CNIH3, DNAJB4, AGPAT2, KDM5B, LARP6, TNFAIP3, NKAIN3, CBLN2, PTPN18, FLT4, YLPM1, ENC1, SNURF, MIPEP, NCBP2, PMS1,
IMPDH1, ANGPTL4, MTNAP1, SHARPIN, ACAP3, GNAQ, SSU72, PCBP3, ACTG1, TXNRD1, MBD2, TMEM160, NPTX2, NHLRC1, NUDT9, PPP1R35, PCNX3, HOXA1, XPO5, MMP14, SNRPN, ACOT2, ATP10A, KLHL12, AHI1,
PPM1E, CMC2, LEFTY2, HMG20A, ZNF12, SNAP29, GTF2F2, SLC8A3, SMAP1, TAF5, CRTC1, DNAJB3P, DGAT1, SSH2, ACO1, GAR1, RNF2, MRPL34, SARAF, DSTYK, CDC25A, B4GALT3, ACO2, TACR2, TACO1,
CENPM, SAR1B, AARS1, ZFYVE16, CES3, SLC35F5, CA7, OLA1, PCED1A, OSER1, SCARB2, ZNF593, MAGI3, HNRNPK, NEK2, ERICH1, STX6, AUH, DAP3, HERC2, RPL14, RNF149, SMAD7, ERBB2, KHDRBS1,
TTC7A, NPTXR, ZIC5, CNP, MLLT10, MTX1, DUSP2, C1QL1, AK3, SRRM2, UBXN2A, TAMALIN, HIPK3, SSBP4, POFUT2, RPL27A, ASPSCR1, CMTM3, MATCAP1, REPIN1, BNIP2, PTCD1, TAB1, ACVR2A, TSC22D1,
PARG, EPRS1, PPM1G, ALAD, PCDHGA8, CENPN, CNOT6, FZD7, ADAMTSL4, SPRED2, KIFBP, TRNAU1AP, DYM, NUP88, SLC6A7, SLC2A1, ARL4A, EID1, RIPK2, ZFTA, DOLK, ARMC8, GTF3A, GDF6, CCDC71L,
C1orf50, RGMA, ARFGAP2, CUX2, MRPS31, BTBD1, IGFBP7, RRAD, RHOB, PGLS, REEP5, GLI3, BKGD, PRDX2, ARF6, DNLZ, GPR85, ROPN1L, ACER3, HHIP, GALNT2, LSM14B, SGO2, SUGP2, CCNL2,
PGCKA1, USP1, TXNDC11, SORBS1, MDM4, RWDD1, ELAVL2, MAT2A, CACHD1, TMEM132E, BAMBI, SYCP2, PPP3CC, SREBF1, SLC27A3, SKIC2, ZNF48, SNTB2, CFAP68, ESYT2, VPS4A, RPL36AL, IL22RA1, ZNF281, BMP2,
RGP1, NTAQ1, ARVCF, LYPLA1, WBP4, SRD5A3, CYRIA, DNAJB6, ERGIC2, CUL2, NQO1, DHX32, HDGFL3, VPS26B, RHOT1, TRIM50, ANKH, C1QL2, BABAM2, DIS3L2, RASL10A, RASSF7, RIMS2, KCTD15, KCNRG,
MRPL18, PROKR1, ORMDL1, SLC66A1, SIM1, UTRN, COMTD1, SS18L1, MSH4, ALG12, TLCD5, ADRM1, HAUS4, BANP, GRM6, IFT88, ZNF799, MUS81, RAMP1, SEMA6C, ZBTB25, PDYN, PPIB, RADIL, GMCL1,
SFRP2, CCPG1, DDX31, ULK2, MOB1B, HOOK2, KMO, CDC42BPB, MASTL, LRIG2, KSR1, H4C14, RPS8, LRRC41, USP29, SIVA1, NHERF2, IL6ST, DRC8, ACAD10, CTXN1, SLC25A51, RCC1, KDM4C, IP6K1,
RSBN1, TAL1, FAAH, SEBOX, CKAP2, TRIM27, SINHCAF, SPINT2, RTCB, NAP1L1, ENOX1, SLC45A3, HDAC2, CRLF3, DEAF1, PLPP1, OPTN, PRLR, UTP18, TUBB6, ZNF32, POPDC3, INSIG2, RALGAPA2, RNF13,
SNAI1, CRELD2, PPP1R1A, ACBD6, YES1, TINF2, PODXL, SRM, PTPN2, RFFL, ZNF451, KIN, PTDSS2, NMT2, TSN, CINP, RAB6A, GPA33, CAPG, IL6, SLC35A5, HOXA7, PSPC1, UBE2G1, CYC1,
ARL2, STARD3NL, DIAPH3, MME, NHEJ1, EPC1, EEF2KMT, PPM1L, RHEB, NUTF2, DNM1L, TAF11, COXFA4L3, RASIP1, VOPP1, PSMD7, KLHL28, RNF170, SMAD3, GCAT, EXOC8, ASXL1, MAP6, COQ5, AJUBA,
KICS2, NTRK2, UNG, PRRC1, RNF167, TBC1D10A, NES, RB1CC1, NXF1, GSTM1, SLC15A4, TBX4, PTGES3, CNOT9, MLC1, SNX21, FOXJ3, MCRIP2, TAF1C, MFSD2A, POU4F2, CHRAC1, P3H1, ARF3, NOTUM,
HOXB9, IFITM2, HYCC1, ZFP14, SLC16A1, RSPH3, TMC7, TK2, FBLN1, CDH4, FAM110C, LTB4R2, ABCC4, TAC4, WDR20, ALDH1A2, NSFL1C, VEZT, ARHGAP45, PLXND1, PI4KA, GNPNAT1, UBE3D, YAP1, KIF5A,
ATP6V1F, BID, RPS24, GCH1, ZDHHC6, ARL2BP, AZIN1, TP53INP1, TARDBP, DUSP12, LIG4, CNNM3, MTARC2, HLX, PFN2, GALR2, NLRX1, ACE, PTPRE, FLRT2, PACS1, PLCB1, CHST8, TPD52, ALKBH5,
ADGRA2, AKAP19, RBM38, STYXL2, USP16, EIF2B5, NTNG2, WT1, INTS5, EIF4A1, STAM2, FBRSL1, ZNF91, USF1, HAUS1, JPH3, RNF220, VPS37A, HCCS, C18orf32, ILKAP, DENR, CTDP1, LOC646862, DNAJC1,
SPRY2, MCTS2, KCNK1, NIPBL, CHD9, C5orf24, CFDP1, SENP8, ATG4B, MPLKIP, EPN2, BARX2, CDK19, ARF1, LRRCC1, CEP95, EXOSC3, TSPAN18, PDIA6, SLC9A7, SOCS3, ZNF277, ZCCHC3, RPS6KA1, HIF1AN,
HAND1, CRPPA, ELAPOR2, RCC1L, VCF1, LRP10, PIP4K2C, STAP2, CDV3, GCK, IDH1, MSL1, CPEB3, PER2, MRPS26, ETS2, EED, KIT, DNAJB1, C20orf96, RGS19, FOXF1, SPATA33, COPRS, PDXP,
GABPA, ECD, SHROOM3, WNT5A, CERS2, FSTL4, CUL5, ZNF790, PCDHGB3, ASAH1, ARHGEF4, PANX1, FARS2, TSSK6, CDHR5, GARS1, NUP50, UBE3A, ATG16L1, PTRH2, EPHA7, TBC1D8, PROSER1, NFYC, RO60,
FBXO22, COX5A, CDK5R1, RPRML, VPS37B, SOX18, SOCS4, LIFR, TMEM192, LRWD1, RCOR2, SUMO3, OTUB2, MLXIP, RND2, GSR, TESMIN, HSPB1, SLC27A2, RREB1, WSCD2, ANP32B, WIPF1, PINK1, ARFGAP3,
HS6ST3, SCAND1, MTVR2, SS18, AMH, HHAT, HIRA, OSTM1, CFL2, TPR, ADHFE1, GSK3B, TXN, EDF1, B3GALNT2, S100A13, PPP6R3, RELA, LAMC2, RND3, CBR3, MTPAP, IGFBP2, CACNG2, LYPD1,
NCDN, HPDL, TMEM229B, CC2D1B, HMGN1, DNMT3B, PSMG2, PPA2, EOGT, ITFG1, TOMM20, HTRA1, CCDC177, ENOPH1, FLII, NKX2-4, KLHDC1, INTS11, MAN2A1, ANKRD10, DDX6, AGO3, CAMK1D, KLF2, DNAJC21,
TUBGCP2, ADCY9, MRPL3, USP13, COQ8B, TSSK3, APRT, SOWAHA, FOXM1, CPNE1, SLC25A11, CHGB, NR1D2, MAP1LC3B, COPB1, DNAAF2, RECQL, ADIPOR1, ATP1A3, NOG, EAF2, MCL1, DYNLL2, PDZD8, PAPSS1,
EMILIN2, GOLGA7, CPSF4, SLC3A2, NATD1, HNRNPAB, LRRC58, ARHGAP31, MAB21L2, LYSET, MTRES1, SNN, IER2, SOD1, MTDH, ZNF367, VTI1A, ARGLU1, TRIP13, HSP90AA1, RHEBL1, POLR3E, PANK1, PKM, MAFG,
SH3RF3, CCNA1, ADCY1, MRPL48, RNF10, GNA13, RASEF, COL15A1, RCN1, DTYMK, ITPKC, ZC3HAV1L, PXDC1, WDR75, RPL32, LETMD1, ANKS1A, THAP4, NPHS2, IST1, MYBL2, MECR, RAB33B, HACD3, MAP7D1,
OBI1, SLC18A1, CD151, KRR1, QKI, MSH6, ARL4C, CRY1, ZNRF1, PFKFB3, DACT2, STXBP4, STK3, PTPN9, ASS1, DNER, EOMES, ELOVL4, CGAS, RAE1, MTMR2, SHOX2, COL8A2, ZNF585A, USP22,
FZD4, VRK3, CCNJ, ITGB1, CNN3, NCKIPSD, HYAL3, COL4A1, CACYBP, CTNNB1, TAFA4, STXBP6, CELSR2, CNR1, RPIA, FBXW2, HOXD9, LRRC8D, NHLRC2, PLEKHA1, PEX16, RNF7, PLXDC1, GMNN, ZNF423,
VARS2, PRDM16, COX4I1, EIF4EBP1, HSPA1L, DNA2, CDCA4, GIT2, AGGF1, UCHL3, MAPKAPK3, TRIM13, ID2, IL1RAP, DNAJC11, CCDC50, UPF1, SLC26A5, PENK, NPDC1, NEURL1B, SYNPO2L, SNRPE, PAWR, CCDC124,
DCP1B, PCDHGB4, MGAT4C, WIPI2, SIAH1, RMI1, IPMK, WAC, PTBP1, GSTZ1, SLC10A4, ZSWIM4, RPE, ZBTB9, KIAA0319L, BRAT1, ARHGAP44, FBXO9, NAP1L5, GPC1, TSKU, UXS1, BACC1, EXOSC8, PRRG4,
PEAR1, PLXNC1, GAPVD1, UBE2I, SKI, GALR3, TMEM268, C9orf43, EZR, XXYLT1, PPP1R2, RING1, GOLGA5, KDM1A, SETDB1, SORCS2, LYRM4, MYBPH, NAMPT, PDIK1L, FBXW11, GGA1, MAPK6, FMNL1, ATAD2,
RAB31, SERTAD1, JOSD2, YEATS4, ACER2, CAMKV, CHCHD1, TRIL, BPNT1, DUSP6, HSPA1B, SEH1L, ABCA17P, DDX28, LBX1, PAQR9, MZB1, CITED2, RDX, KHDC3L, CISH, VCPKMT, FLNB, CTCF, IRX5,
INTS12, ZER1, TMEM231, TMEM44, FOXQ1, C11orf58, KLF10, MTSS1, XBP1, RNF14, WWOX, PSMA7, EVX1, CDC5L, DPH1, TFDP2, C8orf34, ANLN, HMGXB3, ASB4, LDLRAP1, FAM53B, RAB29, COL27A1, KLF1,
NEFL, ACOT1, GPR180, NPR3, SDC1, SOX21, XPR1, XPO4, CIDEC, BRD9, ZNF3, DPH2, ISL2, MAGOH, ABCA3, RPL35, SMAD1, KLHL27, CSNK1D, BMP7, PABPC4, ADPRS, CMTM4, PEX11B, TGIF2,
TIPRL, PPP4R3A, NUP188, MED14, FHDC1, CAMK2B, SRP9, PUM1, PIGL, UBB, GLRX2, JUNB, TIMM10, KCTD5, SLC10A7, PIK3CB, SAC3D1, SLC26A2, PHOSPHO2, PCDH8, PALM2AKAP2, ZNF598, MAP3K11, ZNF687, LSM6,
FOXL1, ZNF385B, HSPD1, VWA2, PREPL, PRKCQ, GBX2, GNB1L, ME2, CNOT7, LRFN4, RAB20, GP1BB, PRDM5, GPD1L, MAP3K21, FANK1, LARGE2, SNX18, ANKIB1, FRMD6, GATC, GRB7, BOK, ISLR2,
LIPT2, UBE2A, WARS2, CFI, PLEKHJ1, MTRF1, CELF1, FGF8, NAT8, ZNF263, HSPE1, RAB10, RABIF, TRA2A, ZNF646, HOPX, API5, ZAR1, MLH1, TLCD3A, SLC35A1, UBXN4, POLR1E, ARRDC2, RBM34,
XPO1, ATP1A1, MAP3K4, TLE2, PRKCE, MACIR, GAS2L1, PTGFRN, CNKSR3, ODC1, STARD7, RPL17, DENND5B, CNOT11, POMT2, NCOA5, ROGDI, KPNA2, PEX12, NARS2, NUDT22, LRRC8A, SSX2IP, EIF4G2, PMPCB,
SPRED1, CALR, MDH2, MAP4K5, SWAP70, ZBTB46, STAT1, HNRNPA2B1, SPG21, RPL18A, DISC1, MAPK1, AKAP12, AP2B1, ANKRD37, B3GALT6, UBAP2, RET, KCNC3, TMEM9B, SENP6, MIXL1, ACTL6B, AGBL5, ECEL1,
EIF5A, VAC14, CACUL1, HSPA4, PATZ1, SNAP23, NNAT, HIC1, EHD4, THEM6, HLA-A, SGO1, POLR2C, MTMR3, TRIB3, FBXL2, TWSG1, ZNF276, BAG6, SNX30, HMGN3, RXRB, RDH10, PDE5A, CROT,
LRRC25, SDF4, AMD1P2, OPN3, CGA, VRK2, NANOG, ATRNL1, DNASE2, TBC1D5, ACTR1B, TRIM7, FOXD1, AZI2, GALNT14, ZMAT3, URI1, ZNF445, HYAL2, CDK11B, RABL6, INTS8, PRELID3A, ASPDH, TRIM65,
SFRP1, TTC39B, SF3A2, PEG3, RPL22, RBM6, EIF4H, SEMA5B, MMD, PSTPIP2, FAAP100, ROCK2, LMX1A, MDFIC, SPRY1, RFWD3, GID4, UBLCP1, EMILIN1, SERTAD4, THBS3, TIAL1, SMO, PRR14, ZNF219,
PTP4A1, HS6ST1, EFHD1, SHISA2, CDH3, TFDP1, SCCPDH, TMEM242, TIGAR, DYNLL1, STK35, RBM39, SLC30A1, ATP6V1B2, HMGN2, PTGR3, DYRK3, MYO5A, RTN4RL1, MAP2K5, TMEM106C, PODN, SLC12A8, DAP, BHLHE23,
SYPL1, MAP4, TCP1, PSD, TOMM22, TRAF4, RASAL2, POMGNT2, C3orf70, HENMT1, MYL12A, HOXA9, AKR1B1, AKTIP, RAB12, SLC39A13, RTRAF, REX1BD, SLC39A10, PHPT1, BCAN, MMP15, ALAS1, DDX5, TMEM64,
FBXO42, SLTM, CCNE2, SLIT2, DCUN1D5, MECOM, OLIG1, MAP3K5, TM2D2, BEND5, E2F4, DRC9, LONP1, HP1BP3, EMX2, TMEM245, CPLX1, COIL, GOLGA1, ATAD3A, VAMP5, MEX3C, KLHL9, DNAAF9, DBF4,
FGF18, SYCP1, MCM8, MLF2, MBTPS1, ASH2L, MIA3, PLEKHB1, TRMT61A, MTA2, UBQLN1, ERO1B, BRAP, MALT1, KANSL2, MMAA, ALKBH4, USP39, TMIE

Gene set: TRIM28-19339689-MESC-mouse
Study: PMID:19339689
